Ar
Mus musculus, miEAA, TransmiR Transcription factors precursor

microRNAs (102):
- mmu-let-7a-2
- mmu-mir-100
- mmu-mir-101a
- mmu-mir-101c
- mmu-mir-106b
- mmu-mir-107
- mmu-mir-1192
- mmu-mir-12185
- mmu-mir-12188
- mmu-mir-12196
- mmu-mir-122b
- mmu-mir-125b-1
- mmu-mir-153
- mmu-mir-185
- mmu-mir-1892
- mmu-mir-1895
- mmu-mir-1904
- mmu-mir-1928
- mmu-mir-1936
- mmu-mir-1938
- mmu-mir-1948
- mmu-mir-1970c
- mmu-mir-1971
- mmu-mir-1981
- mmu-mir-204
- mmu-mir-210
- mmu-mir-2137
- mmu-mir-216c
- mmu-mir-23b
- mmu-mir-24-1
- mmu-mir-25
- mmu-mir-27b
- mmu-mir-28a
- mmu-mir-29a
- mmu-mir-29b-1
- mmu-mir-3062
- mmu-mir-3082
- mmu-mir-3089
- mmu-mir-3091
- mmu-mir-31
- mmu-mir-3112
- mmu-mir-320
- mmu-mir-322
- mmu-mir-3473e
- mmu-mir-3474
- mmu-mir-350
- mmu-mir-351
- mmu-mir-3965
- mmu-mir-503
- mmu-mir-5098
- mmu-mir-5110
- mmu-mir-5120
- mmu-mir-5124a
- mmu-mir-542
- mmu-mir-582
- mmu-mir-6236
- mmu-mir-6349
- mmu-mir-6352
- mmu-mir-6371
- mmu-mir-6387
- mmu-mir-6395
- mmu-mir-6417
- mmu-mir-6540
- mmu-mir-6541
- mmu-mir-6715
- mmu-mir-6908
- mmu-mir-6910
- mmu-mir-6917
- mmu-mir-6918
- mmu-mir-692-1
- mmu-mir-6930
- mmu-mir-6934
- mmu-mir-6970
- mmu-mir-6971
- mmu-mir-6977
- mmu-mir-698
- mmu-mir-6993
- mmu-mir-6996
- mmu-mir-6999
- mmu-mir-7013
- mmu-mir-7017
- mmu-mir-702
- mmu-mir-7024
- mmu-mir-7025
- mmu-mir-7032
- mmu-mir-7057
- mmu-mir-7069
- mmu-mir-7087
- mmu-mir-7115
- mmu-mir-7212
- mmu-mir-7237
- mmu-mir-7240
- mmu-mir-7650
- mmu-mir-7659
- mmu-mir-7661
- mmu-mir-7669
- mmu-mir-7677
- mmu-mir-7687
- mmu-mir-8093
- mmu-mir-8103
- mmu-mir-8108
- mmu-mir-93
